hypertriglyceridemia
Homo sapiens, GenCC gene-disease validity submissions

Identifier: MONDO:0005347

Genes (2):
- CREB3L3 (cAMP responsive element binding protein 3 like 3): strong (autosomal dominant, Genomics England PanelApp)
- LIPI (lipase I): limited (autosomal dominant, Genomics England PanelApp)
